protein hexamerization
Escherichia coli K-12, Gene Ontology annotations

The formation of a protein hexamer, a macromolecular structure consisting of six noncovalently associated identical or nonidentical subunits.

Identifier: GO:0034214
Synonyms: protein hexamer assembly; protein hexamer biosynthesis; protein hexamer biosynthetic process; protein hexamer formation
Parent terms: is a protein complex oligomerization
Aspect: biological process
Evidence codes: IDA direct assay

Genes annotated directly (13):
- eutS (putative ethanolamine catabolic microcompartment shell protein EutS): acts upstream of or within, IDA PMID:20044574
- yfaU (2-keto-3-deoxy-L-rhamnonate aldolase): acts upstream of or within, IDA PMID:18754683
- yihS (sulfoquinovose isomerase): acts upstream of or within, IDA PMID:18328504
- eutM (putative ethanolamine catabolic microcompartment shell protein EutM): acts upstream of or within, IDA PMID:20044574
- ybgI (radiation resistance protein YbgI): involved in, IDA PMID:14519207
- moaB (protein MoaB): acts upstream of or within, IDA PMID:15269205
- purU (formyltetrahydrofolate deformylase): involved in, IDA PMID:7868604
- eutN (putative ethanolamine catabolic microcompartment shell protein EutN): acts upstream of or within, IDA PMID:17588214
- mgsA (methylglyoxal synthase): acts upstream of or within, IDA PMID:10368300
- xapA (xanthosine phosphorylase): involved in, IDA PMID:15808857
- ubiD (3-octaprenyl-4-hydroxybenzoate decarboxylase): acts upstream of or within, IDA PMID:28057757
- gltA (citrate synthase): acts upstream of or within, IDA PMID:6339275
- prs (ribose-phosphate diphosphokinase): acts upstream of or within, IDA PMID:30646888
